Organism: Macaca mulatta
Source: Gene Ontology annotations
Aspect: biological process
Evidence codes: IEA electronic annotation

Genes annotated directly (2):
- MESP1 (mesoderm posterior bHLH transcription factor 1): involved in, IEA
- BMP2 (bone morphogenetic protein 2): involved in, IEA

GO term: cardiac atrium formation
The developmental process pertaining to the initial formation of a cardiac atrium from unspecified parts. A cardiac atrium receives blood from a vein and pumps it to a cardiac ventricle.
Identifier: GO:0003210
Parent terms: is a cardiac chamber formation; part of cardiac atrium morphogenesis
